Organism: Rattus norvegicus
Source: NetPath, Enrichment Map gene sets
Note: members projected from human orthologs

Genes (42):
Atf1, Bad, Bcl2l1, Bcl2l11, Creb1, Crk, Crkl, Csf2rb, Dok1, Fes, Foxo1, Gab1, Gab2, Gata2, Gsk3a, Gsk3b, Hras, Inpp5d, Kcnip3, Lyn, Map2k1, Mapk1, Nfkb1, Pik3cd, Pik3r1,
Pik3r2, Ppp2ca, Prkaca, Prkca, Prkcb, Ptk2, Ptpn6, Ptprc, Rack1, Rara, Rxra, Shc1, Slc2a1, Socs2, Socs3, Ywhab, Ywhaz

Pathway: IL3
